# neuropeptide hormone activity

Organism: Sus scrofa
Source: Gene Ontology annotations
Aspect: molecular function
Evidence codes: IBA biological aspect of ancestor; IEA electronic annotation; ISS sequence or structural similarity

The action characteristic of a neuropeptide hormone, any peptide hormone that acts in the central nervous system. A neuropeptide is any of several types of molecules found in brain tissue, composed of short chains of amino acids; they include endorphins, enkephalins, vasopressin, and others. They are often localized in axon terminals at synapses and are classified as putative neurotransmitters, although some are also hormones.

Genes annotated directly (8):
- ADCYAP1 (adenylate cyclase activating polypeptide 1): enables, IEA; IBA; ISS
- AGRP (agouti related neuropeptide): enables, ISS; IBA; IEA
- CCK (cholecystokinin): enables, IEA; ISS PMID:15374756
- GAL (galanin and GMAP prepropeptide): enables, IBA; IEA; ISS
- NPFF (neuropeptide FF-amide peptide precursor): enables, IEA; IBA
- SPX (spexin hormone): enables, IEA; IBA
- VGF (VGF nerve growth factor inducible): enables, IEA; IBA
- VIP (vasoactive intestinal peptide): enables, IEA; ISS

Genes annotated directly: enables, IBA (8):
ASIP, HCRT, NMB, NPY, OXT, PPY, PRLH, PYY

Genes annotated directly: enables, IEA (5):
CARTPT, NTS, NPPA, GHRH, UCN2

Genes annotated directly: enables, IBA; IEA (4):
AVP CORT GRP QRFP

Identifier: GO:0005184
Synonyms: neurohormone
Parent terms: is a hormone activity; is a neuropeptide activity
Child terms with annotated genes: neurohypophyseal hormone activity (2)
